GPI anchored protein biosynthesis
Arabidopsis thaliana, Gene Ontology annotations

Any process leading to the post-translational modification of a protein with a GPI anchor to achieve full functional capacity of the protein.

Identifier: GO:0180046
Parent terms: is a protein maturation
Child terms with annotated genes: GPI anchor biosynthetic process (22); attachment of GPI anchor to protein (7)
Aspect: biological process
Evidence codes: IBA biological aspect of ancestor

Genes annotated directly (2):
- AT1G16560 (Per1-like family protein): involved in, IBA
- AT5G62130 (Per1-like family protein): involved in, IBA

Further genes annotated to more specific terms (25):
- ARV1 (ARV1 family protein)
- ARV2 (Arv1-like protein)
- AT1G08750 (Peptidase C13 family)
- AT1G11880 (transferases, transferring hexosyl groups)
- AT1G12730 (GPI transamidase subunit PIG-U)
- AT1G16040 (phosphatidylinositol-glycan biosynthesis class F-like protein)
- AT1G53710 (Calcineurin-like metallo-phosphoesterase superfamily protein)
- AT1G61280 (Phosphatidylinositol N-acetylglucosaminyltransferase, GPI19/PIG-P subunit)
- AT1G63110 (GPI transamidase subunit PIG-U)
- AT2G22530 (Alkaline-phosphatase-like family protein)
- AT2G48030 (DNAse I-like superfamily protein)
- AT3G01380 (sulfatase and phosphatidylinositolglycan class N domain-containing protein)
- AT3G07140 (GPI transamidase component Gpi16 subunit family protein)
- AT3G07180 (GPI transamidase component PIG-S-like protein)
- AT3G21530 (DNAse I-like superfamily protein)
- AT3G57170 (N-acetylglucosaminyl transferase component family protein / Gpi1 family protein)
- AT4G17910 (transferases, transferring acyl groups)
- AT4G35530 (phosphatidylinositolglycan-like protein)
- AT5G14850 (Alg9-like mannosyltransferase family)
- AT5G17250 (Alkaline-phosphatase-like family protein)
- AT5G19130 (GPI transamidase component family protein / Gaa1-like family protein)
- AT5G46850 (phosphatidylinositol-glycan biosynthesis class X-like protein)
- PNT1 (mannosyltransferase family protein)
- SETH1 (phosphatidylinositolglycan synthase family protein)
- SETH2 (UDP-Glycosyltransferase superfamily protein)
